# positive regulation of skeletal muscle tissue regeneration

Organism: Xenopus laevis
Source: Gene Ontology annotations
Aspect: biological process
Evidence codes: IMP mutant phenotype

Any process that activates or increase the rate of skeletal muscle regeneration.

Genes annotated directly (1):
- il11ra.L (interleukin 11 receptor subunit alpha L homeolog): acts upstream of or within, IMP PMID:35115663

Identifier: GO:0043415
Synonyms: up regulation of skeletal muscle regeneration; up-regulation of skeletal muscle regeneration; upregulation of skeletal muscle regeneration
Parent terms: is a regulation of skeletal muscle tissue regeneration; is a positive regulation of developmental growth
Regulates: positively regulates skeletal muscle tissue regeneration
